# intermediate stratum of r4Ve

Organism: Mus musculus
Source: Enrichr library Allen Brain Atlas
Set type: genes expressed above or below the brain average in a brain structure
Resource: http://www.brain-map.org/

Up-regulated or higher (301):
ZNF444, Lrrc27, Scgb3a1, Plpp5, Pank2, Krt73, Azgp1, Ogdhl, Ric3, Pom121l2, Tmem39a, Sftpc, Gpr107, Lpcat2, Ppip5k2, Pla2g4a, Hormad1, Alms1, Slbp, Pard6a, Tm2d1, Glb1l, Eral1, Mrpl22, Pigb,
Sacm1l, Msh2, Pid1, Tmem80, Ephb2, Rassf4, Chpf, Ostn, Pax8, Caprin2, Pcdhb1, Mrps2, Rnaseh1, Rinl, Gmpr, Gne, Lrsam1, Mrpl54, Tex2, Ethe1, Mafk, Tmem87a, Hpdl, Lsm3, Tspan12,
Als2cl, Spr, Ssbp1, KIAA0430, Six6, Zfp654, Sdr39u1, Scml4, Nr1h2, Gmnn, Mrm3, Dnmt3a, Kcnd1, C3ORF17, Rbms1, Plekhn1, Plekha8, Eci2, Gja3, Svopl, Ccdc126, Gsdmd, Snapc5, Usp8, Ddx47,
Acbd3, Brf2, Or10w1, Nccrp1, Ovch2, Kcnj1, SIGLEC8, Qtrt2, Fbxo5, Fhdc1, Gtf2h4, Vgll1, Lrba, Aanat, Mto1, Shisal2b, Phf6, Slc24a1, Tyms, Cnot2, Fbxo40, Gas2l1, Cd109, Itpr2, Ocel1,
Tlr8, Gimap1-gimap5, Adamts3, Washc3, Gem, C10ORF88, Lats1, Odf1, Cables2, C16ORF54, Ptprcap, Dcun1d4, Sall4, Adora3, Gatc, Klk7, Mre11a, Mrpl47, Zfp367, Pals1, Vwa2, Idua, Aen, Fgfrl1, Tpmt,
Phox2b, Btnl9, Tbc1d2b, Ube2r2, Lims1, Tnfaip3, Fastkd1, Trmu, Gadd45gip1, Dnajb7, Gstm3, Rtkn2, Ddx52, Bpifb6, Rhoj, C2ORF43, Acad9, Nlrc3, Dnmt3b, Ca1, Mecom, Gpx2, Taf5, Rida, Fmo3,
Prkar2a, Atad2b, Abcc2, Nup205, Fdx1, Eda2r, Ooep, Fancm, Tmem208, Btbd2, Nkrf, Acad11, Ubr1, Pms1, B9d1, Cc2d1b, Rnf128, Galr2, Col14a1, C9ORF85, Slc10a3, Ddx59, Umodl1, Aoc2, Hdhd3,
Dmxl1, Senp5, Zdhhc1, Mettl15, Cd151, Esrrb, Prmt3, Rnf152, Lamtor2, Sec31a, Rad1, ZNF519, Smad6, Gga3, Prss37, Dach2, Pde12, Znhit1, Tff3, LOC100505478, Plekhh2, Mmel1, Neurog3, Or8d4, Il13ra2,
Dipk1a, Osm, Ttc23l, Lipe, Mrpl20, Mrpl10, Ggps1, KIAA0040, Tyw2, ZNF383, Abraxas2, Fgf16, Katnip, Fsip2, Ccdc42, C9ORF64, Ttc9c, Stard9, Kifc3, Ubxn8, Urb2, Asah2, Galnt12, Ttc12, Caprin1,
Tlr5, Gata1, Hhatl, Adam17, C19ORF81, Hmbs, Padi4, Nfyc, Hccs, 2510039O18Rik, Ms4a5, Slc7a7, Gsdme, Hmx1, Art5, Cyp7a1, Klk14, Nr2c2ap, Fut9, Dsg3, Recql4, Stk31, Klrd1, Sox11, Rragb,
Klf1, Nod1, Megf11, Cep164, Cdx4, Syt3, Hectd3, Tigd4, Cdkl1, Osbpl7, Slc10a6, Xirp1, Atp1b4, Zfp354b, Mbnl1, Ttbk2, Ttk, Pank4, Pikfyve, Rpap1, Agap1, Lyzl6, Trpv6, Gpaa1, Ubd, Ca5a,
Bcl2l14, Ruvbl2, ZNF804B, Nap1l4, Dmgdh, Spag4, Ercc5, Scrib, Ankrd28, Drc2, Esrrg, Trim72, Fes, Plcd4, Rrm1, Fyttd1, Or13g1, Mrpl46, Mcf2, Adamts14, Ankrd34b, Dtymk, Pstk, Gpr180, Dock11

Down-regulated or lower (300):
A3galt2, Acrv1, Acss1, Actl7b, Adam2, Adamts15, Adamts8, Adsl, AKR1C4, Alg3, Amacr, Amn, Anpep, Anxa13, Armc5, Asf1b, B3galnt1, Bcl2l10, Bspry, C19ORF25, C1qtnf2, C1QTNF9B, C3ar1, Calr3, Casp8,
Cav3, Cbx2, Ccdc27, Ccdc7a, Ccl24, Ccl25, Ccn4, Ccnb1, Ccng1, Cd300e, Cd3d, Cd86, Cdc42ep2, Chst9, Ciao3, Cinp, Cldn18, Cldn8, Col22a1, Crip1, Csf2ra, Cul7, Cwf19l1, Cxcl13, Cyp26a1,
Cytip, Cyyr1, Dapk2, Dclre1b, Dennd10, Depdc1b, Dgkg, Crp, Ebp, Efhd1, Eif4ebp1, Eif4ebp2, Emcn, Enox1, Epor, Epsti1, Ereg, Esm1, Etaa1, Exoc6, F3, Fabp7, Fancb, Fancc, Fancl,
Fasl, Fblim1, Fbp2, Fbxw4, Fermt1, Fgb, Fgd6, Fgg, Fiz1, Fmo2, Fos, Frmpd2, Gbp7, Gdf2, Gfpt2, Gin1, Gldc, Gldn, Gnmt, Gnpat, Gpc4, Gpr132, Gpx7, Grhl1, H2ac15,
Hmgcs2, Hs1bp3, Hs2st1, Hsd3b7, Hyal1, Ifit1bl2, Igsf9, Il13ra1, Il34, Inpp1, Kcng3, Klk12, Kmo, Krt39, Krt8, Krt81, Lair1, Large2, Lcn6, Lect2, Leo1, Lhx2, Lif, Lipg, Lix1,
Llgl2, Lox, Lrrc18, Lrrc36, Lrrc40, Lrrk2, Lsm2, Lsm6, Lyg1, Lyplal1, Lysmd3, Mageh1, Maml3, Marchf1, Marveld1, Matn4, Mbl2, Mcm3, Med7, Mei1, Mettl22, Mfng, Mgam, Mki67, Mmp3,
Mgat1, Mogat2, Mpo, Mrgprx2, MRGPRX4, Mtx1, Mycbpap, Myod1, Myom3, Necap2, Nemp1, Nfu1, Nop16, Nox4, Nupr1, Olah, Oplah, OR11L1, OR2T8, Or4k2, Or52i2, Osgep, Otub2, P2ry10, P3h3,
Pcdh1, Pcdha2, Pcdha7, Pcdhga7, Pde6a, Pdx1, Peli1, Plac1, Plac8l1, Plb1, Plec, Plek2, Pnliprp2, Pof1b, Rbp4, Polr2d, Polr3f, Ppef2, Prdm9, Proc, Psmb8, Psme1, Rab5c, Rad51ap1, Ramp1, Rasl11a,
Rassf1, Rbbp8, Rbm39, Rbm44, Rbm4b, Rcc1, Rcn3, Retn, Rfesd, Rfx3, Rfx6, Rhcg, Rnase12, Rnase13, Rnf169, Rnft2, Rnpc3, Rpap2, Rtp2, Sardh, Scn3a, Sec63, Selenov, Senp1, Sergef,
Serp1, Serpinb11, SERPINB4, Sh3bp2, Sla2, Slc16a11, Slc17a4, Slc25a38, Slc33a2, Slc46a2, Slc47a1, Slc4a1ap, Slc5a9, Slc66a2, Smagp, Smc4, Smtnl2, Snrnp70, Spata4, Spint1, Spmap2l, Spns3, Sqor, Srpx2, Sspn,
Ssr3, Svbp, Taf12, Tbc1d16, Tbc1d21, Tcp11l2, Tgm4, Tifa, Tm9sf1, Tmem119, Tmem144, Tmem168, Tmem179b, Tmem185b, Tmem219, Tmem95, Tom1, Top2a, Trib3, Trp53rkb, Trpc7, Tspan10, Ttll3, Ucma, Ugt2a2,
Uhrf1, Unc5d, Ung, Unk, Uqcrq, Utp23, Vangl1, Vav1, Vax1, Wdr25, Wdr64, Wipf1, Wt1, Xpo1, Xrcc2, Zc3h10, Zcchc9, Zdhhc23, Zfp354a, Zfp551, Zfpl1, ZNF644, ZNF778, Zscan20
